Organism: Homo sapiens
Source: Orphanet rare diseases and associated genes

Associated genes (1):
- NCSTN (nicastrin): disease-causing germline mutation(s), PMID:25601011

Disease: PASH syndrome
A rare skin disease belonging to the spectrum of autoinflammatory syndromes characterized by the triad of pyoderma gangrenosum (PG), suppurative hidradenitis (SH) and acne.
Identifier: ORPHA:289478
Parent terms: is a Genetic autoinflammatory syndrome with acne and/or hidradenitis suppurativa; is a Autoinflammatory syndrome with acne and/or hidradenitis suppurativa
